# USP28

Organism: Homo sapiens
Source: Harmonizome dataset NURSA Protein-Protein Interactions
Set type: interacting protein
Association: protein-protein associations by co-occurrence of proteins in complexes recovered using IP-MS
Measurement: protein complex by immuno-precipitation followed by mass spectrometry

ubiquitin specific peptidase 28. The ubiquitin-dependent protein degradation pathway is essential for proteolysis of intracellular proteins and peptides. Enzymes that remove ubiquitin from ubiquitin-conjugated peptides, like USP28, affect the fate and degradation of intracellular proteins and are essential for maintenance of cell-free ubiquitin pools (Valero et al., 2001).[supplied by OMIM, Mar 2008] (NCBI Entrez Gene Database, 57646)

Genes (1):
TP53BP1

Link: http://www.ncbi.nlm.nih.gov/gene/57646
